Phenotype: Elevated circulating suberic acid concentration
Species: Homo sapiens
Database: Human Phenotype Ontology gene annotations
Description: An increased concentration of suberic acid in the blood circulation. Suberic acid is an alpha,omega-dicarboxylic acid that is the 1,6-dicarboxy derivative of hexane.
Identifier: HP:0033177
Parent terms: is a Abnormal circulating dicarboxylic acid concentration

Genes with this phenotype in their diseases (1):
- UQCRC2 (ubiquinol-cytochrome c reductase core protein 2): mitochondrial complex III deficiency nuclear type 5 (OMIM:615160, 1/3)
